Organism: Homo sapiens
Source: Biocyc, Enrichment Map gene sets

Genes (73):
MT-ND3 UQCRC2 NDUFB6 NDUFA8 NDUFA10 NDUFA5 MT-CYB SDHC COX6C NDUFB10 NDUFS8 NDUFB5 UQCRFS1 UQCRH MT-ND4L COX6B1 NDUFB11 NDUFS7 UQCRB NDUFA2 NDUFB9 NDUFA3 MT-ND2 NDUFAB1 COXFA4L2
COX7B MT-ND4 COX7A2 COX5A COX7C MT-ND5 NDUFA9 MT-CO3 NDUFA6 UQCRC1 COX8A NDUFA12 SDHA MT-CO2 NDUFV1 NDUFA13 NDUFB2 UQCRQ UQCR10 MT-ND6 COX4I1 NDUFA7 NDUFB4 SDHB NDUFV2
NDUFB3 NDUFS5 NDUFA11 COXFA4 MT-ND1 NDUFB1 NDUFB7 NDUFS2 NDUFA1 CYC1 SDHD NDUFS6 NDUFB8 NDUFC1 UQCR11 COX5B NDUFS3 NDUFS1 COX6A1 NDUFV3 NDUFC2 MT-CO1 NDUFS4

Pathway: aerobic respiration I (cytochrome c)
Identifier: PWY-3781
